# rno-miR-214

Organism: Rattus norvegicus
Source: miRecords validated targets

Validated targets (3):
- Fgf16 (fibroblast growth factor 16): PMID 18258830
- Gpd1 (glycerol-3-phosphate dehydrogenase 1): PMID 18258830
- Scn3a (sodium voltage-gated channel alpha subunit 3): PMID 18258830
